# infantile cerebellar-retinal degeneration

Organism: Danio rerio
Source: Alliance of Genome Resources disease annotations
Evidence codes: IEA electronic annotation

A neurodegenerative disease that is characterized by onset between ages 2 and 6 months of truncal hypotonia, athetosis, seizures, and ophthalmologic abnormalities, particularly optic atrophy and retinal degeneration.

Associated genes (1):
- aco2 (aconitase 2, mitochondrial): implicated via orthology, IEA based on ACO2 (Hsa), mAcon1 (Dme)

Identifier: DOID:0050883
Synonyms: ICRD
Parent terms: is a autosomal recessive disease; is a optic atrophy; is a retinal degeneration; is a Psychomotor Disorders; is a Athetosis; is a primary cerebellar degeneration
